Organism: Candida dubliniensis CD36
Source: Gene Ontology annotations
Aspect: biological process
Evidence codes: IEA electronic annotation

Genes annotated directly: acts upstream of or within, IEA (16):
APS3, SEC61, SEC62, IST1, CD36_07070, VPS23, VPS35, GDI1, CD36_30650, CD36_13020, SSH1, APL5, CD36_11080, APL2, CD36_86720, VPS17

Further genes annotated to more specific terms (74):
CD36_00590, APM4, VPS2, TOM22, SEC26, TLG2, CD36_43370, CD36_53850, HSE1, CD36_02090, PEP8, CD36_50180, APM1, MTR10, TOM20, CD36_34770, PGA63, VPS41, APE2, CD36_07160, VPS16, CD36_71500, VTI1, CD36_33920, PEP12,
VPS24, CD36_26360, CD36_18160, CD36_54200, SEC23, CD36_63410, SEC21, CD36_50560, SSO2, CD36_81600, KIP2, BUD7, CD36_70550, KAP120, VPS36, VPS28, RSP5, CD36_40470, VPS22, GEA2, CD36_82060, GGA2, SNF7, VPS4, SEC34,
CRM1, APL4, SEC27, CD36_46130, USO1, VPS20, CLC1, CHC1, SRP101, CD36_00260, SAR1, SEC24, RGD1, VPS27, PEX7, LKH1, MYO2, CD36_17650, NMD5, CD36_60370, CD36_26470, CD36_17180, CD36_29240, SEC15

GO term: protein transport
The directed movement of proteins into, out of or within a cell, or between cells, by means of some agent such as a transporter or pore.
Identifier: GO:0015031
Parent terms: is a transport; is a intracellular protein localization; is a establishment of protein localization
Child terms with annotated genes: intracellular protein transport (80); Golgi to plasma membrane protein transport (4); protein transmembrane transport (1); microtubule-based protein transport (2); protein transport to mating projection actin fusion focus (1)
